ICD10:Q78
Homo sapiens, DISEASES (Jensen lab), knowledge channel; confidence from 1 to 5

Genes annotated directly: confidence 5, MedlinePlus | confidence 4, UniProtKB-KW (27):
TNFSF11, SERPINH1, COL1A1, CREB3L1, TCIRG1, EXT1, TENT5A, SERPINF1, CA2, WNT1, OSTM1, EXT2, CRTAP, BMP1, SP7, TMEM38B, P3H1, FKBP10, PLEKHM1, ANO5, COL1A2, MBTPS2, SPARC, CLCN7, IFITM5,
PPIB, TNFRSF11A

Genes annotated directly: confidence 5, MedlinePlus (32):
- ITGB3 (integrin subunit beta 3)
- COL9A1 (collagen type IX alpha 1 chain)
- RMRP (RNA component of mitochondrial RNA processing endoribonuclease)
- PCNT (pericentrin)
- TGFB1 (transforming growth factor beta 1)
- SOX9 (SRY-box transcription factor 9)
- FLNB (filamin B)
- COL2A1 (collagen type II alpha 1 chain)
- COL9A2 (collagen type IX alpha 2 chain)
- MATN3 (matrilin 3)
- COL9A3 (collagen type IX alpha 3 chain)
- FGFR1 (fibroblast growth factor receptor 1)
- IDH2 (isocitrate dehydrogenase (NADP(+)) 2)
- SFRP4 (secreted frizzled related protein 4)
- SMARCAL1 (SNF2 related chromatin remodeling annealing helicase 1)
- CHST3 (carbohydrate sulfotransferase 3)
- COL11A2 (collagen type XI alpha 2 chain)
- RUNX2 (RUNX family transcription factor 2)
- FGFR3 (fibroblast growth factor receptor 3)
- ABCC9 (ATP binding cassette subfamily C member 9)
- SLC26A2 (solute carrier family 26 member 2)
- COMP (cartilage oligomeric matrix protein)
- GNAS (GNAS complex locus)
- TRIP11 (thyroid hormone receptor interactor 11)
- COL11A1 (collagen type XI alpha 1 chain)
- TRAPPC2 (trafficking protein particle complex subunit 2)
- SHOX (SHOX homeobox)
- CCN6 (cellular communication network factor 6)
- POP1 (POP1 ribonuclease P/MRP subunit)
- TRPV4 (transient receptor potential cation channel subfamily V member 4)
- FBN1 (fibrillin 1)
- IDH1 (isocitrate dehydrogenase (NADP(+)) 1)

Genes annotated directly: confidence 4, UniProtKB-KW (13):
CCDC134, IKBKG, KDELR2, LRP5, MESD, MITF, P4HB, PHLDB1, PLOD2, SEC24D, SLC4A2, SNX10, SPG7
